# Fibroblast:Vocal Fold

Organism: Homo sapiens
Source: Enrichr library CellMarker Augmented 2021
Set type: marker genes of a cell type
Resource: http://biocc.hrbmu.edu.cn/CellMarker/

Genes (9):
- THY1 (Thy-1 cell surface antigen)
- CD14 (CD14 molecule)
- ENG (endoglin)
- NT5E (5'-nucleotidase ecto)
- PECAM1 (platelet and endothelial cell adhesion molecule 1)
- ITGB1 (integrin subunit beta 1)
- PTPRC (protein tyrosine phosphatase receptor type C)
- CD34 (CD34 molecule)
- CD44 (CD44 molecule (IN blood group))
